microRNA set: GO0004708 map kinase kinase activity
Species: Homo sapiens
Database: miEAA, miRWalk GO mature

microRNAs (31):
hsa-let-7b-5p, hsa-miR-101-3p, hsa-miR-103a-3p, hsa-miR-10a-5p, hsa-miR-1226-5p, hsa-miR-124-3p, hsa-miR-125a-5p, hsa-miR-125b-5p, hsa-miR-128-3p, hsa-miR-141-3p, hsa-miR-145-5p, hsa-miR-152-3p, hsa-miR-16-5p, hsa-miR-17-5p, hsa-miR-181a-5p, hsa-miR-200a-3p, hsa-miR-205-5p, hsa-miR-214-3p, hsa-miR-24-3p, hsa-miR-30a-5p, hsa-miR-30c-5p, hsa-miR-335-5p, hsa-miR-339-5p, hsa-miR-34a-5p, hsa-miR-424-5p,
hsa-miR-425-5p, hsa-miR-497-5p, hsa-miR-615-3p, hsa-miR-7-5p, hsa-miR-92a-3p, hsa-miR-93-3p
